Organism: Homo sapiens
Source: Alliance of Genome Resources disease annotations
Evidence codes: IAGP association of genotype and phenotype

Associated genes (1):
- TNFRSF11A (TNF receptor superfamily member 11a): implicated, IAGP

Disease: autosomal recessive osteopetrosis 7
An osteopetrosis characterized by autosomal recessive inheritance that has material basis in homozygous or compound heterozygous mutation in the TNFRSF11A gene on chromosome 18q21.
Identifier: DOID:0110946
Synonyms: autosomal recessive osteoclast-poor osteopetrosis with hypogammaglobulinemia; autosomal recessive osteopetrosis type 7; OPTB7; osteoclast-poor osteopetrosis with hypogammaglobulinemia; osteopetrosis-hypogammaglobulinemia syndrome
Parent terms: is a autosomal recessive disease; is a osteopetrosis; is a agammaglobulinemia
